Organism: Escherichia coli K-12
Source: Gene Ontology annotations
Aspect: biological process
Evidence codes: IBA biological aspect of ancestor; IDA direct assay; IEA electronic annotation

Genes annotated directly (3):
- msbA (ATP-binding lipopolysaccharide transport protein): acts upstream of or within, IDA PMID:15304478; IDA PMID:20412049
- murJ: involved in, IBA
- wzxE: involved in, IEA

Complexes and other annotated entities (1):
- MlaFEDB lipid transport complex: involved in, IEA

Further genes annotated to more specific terms (1):
lplT

GO term: lipid translocation
The translocation, or flipping, of lipid molecules from one monolayer of a membrane bilayer to the opposite monolayer.
Identifier: GO:0034204
Synonyms: intramembrane lipid transfer
Parent terms: is a lipid transport; is a regulation of membrane lipid distribution
Child terms with annotated genes: glycolipid translocation (1); phospholipid translocation (1)
